Compound: Cordycepin
Species: Homo sapiens
Database: DSigDB
Evidence: PubChem bioassay activity

Targets (2):
- GALR3 (galanin receptor 3)
- TDP1 (tyrosyl-DNA phosphodiesterase 1): Potency 7.3078 uM; Potency 8.1995 uM
